Organism: Mus musculus
Source: Mouse Genome Informatics, Mammalian Phenotype annotations of single-gene genotypes

Genes whose perturbation gives this phenotype (3):
- Fam20c (FAM20C, golgi associated secretory pathway kinase): Fam20c<tm1Lex>/Fam20c<tm1Lex> PMID:22732358
- Trp63 (transformation related protein 63): Trp63<tm3Aam>/Trp63<+> PMID:23775923
- Alpl (alkaline phosphatase, liver/bone/kidney): Alpl<tm1Jlm>/Alpl<tm1Jlm> PMID:22991301

Further genes annotated to more specific terms (14):
Ccdc154, Csf1, Eda, Edar, Ibsp, Nfic, Notum, Ostm1, Postn, Pou1f1, Rps6ka3, Slc39a13, Sp6, Wnt10a

Phenotype: abnormal tooth root morphology
any structural anomaly of the part of a tooth that is implanted in the gum; the root is located below the neck of the tooth, covered by cementum rather than enamel, and attached by the periodontal ligament to the alveolar bone
Identifier: MP:0030493
Synonyms: abnormal dental root morphology
Parent terms: is a abnormal tooth morphology
Child terms with annotated genes: abnormal tooth root development (6); abnormal molar root morphology (11); absent tooth root (2); short tooth root (2); abnormal Hertwig epithelial root sheath morphology (1)
